# RELB 30642670 ChIP-Seq CTB1 Human Placenta Inflammation

Organism: Homo sapiens
Source: Enrichr library ChEA 2022
Set type: target genes near binding peaks of a transcription factor in ChIP experiments
Resource: https://maayanlab.cloud/chea3/

Genes (139):
- ADAM8 (ADAM metallopeptidase domain 8)
- ANKRD37 (ankyrin repeat domain 37)
- AP5B1 (adaptor related protein complex 5 subunit beta 1)
- ATG9A (autophagy related 9A)
- ATP6V1B2 (ATPase H+ transporting V1 subunit B2)
- B9D2 (B9 domain containing 2)
- BCL6 (BCL6 transcription repressor)
- BHLHE40 (basic helix-loop-helix family member e40)
- CATSPERZ (catsper channel auxiliary subunit zeta)
- CCDC106 (coiled-coil domain containing 106)
- CCDC71L (coiled-coil domain containing 71 like)
- CCL3 (C-C motif chemokine ligand 3)
- CCL4 (C-C motif chemokine ligand 4)
- CD274 (CD274 molecule)
- CD300LB (CD300 molecule like family member b)
- CD44 (CD44 molecule (IN blood group))
- CD83 (CD83 molecule)
- CD93 (CD93 molecule)
- CDC42EP2 (CDC42 effector protein 2)
- CDKN1A (cyclin dependent kinase inhibitor 1A)
- CDKN2C (cyclin dependent kinase inhibitor 2C)
- CDKN2D (cyclin dependent kinase inhibitor 2D)
- CFLAR (CASP8 and FADD like apoptosis regulator)
- CHST2 (carbohydrate sulfotransferase 2)
- CLCF1 (cardiotrophin like cytokine factor 1)
- COX20 (cytochrome c oxidase assembly factor COX20)
- CRH (corticotropin releasing hormone)
- CSRNP1 (cysteine and serine rich nuclear protein 1)
- CXCL1 (C-X-C motif chemokine ligand 1)
- CXCL2 (C-X-C motif chemokine ligand 2)
- CXCL3 (C-X-C motif chemokine ligand 3)
- CXCL5 (C-X-C motif chemokine ligand 5)
- CXCL8 (C-X-C motif chemokine ligand 8)
- CXCR4 (C-X-C motif chemokine receptor 4)
- CYP27B1 (cytochrome P450 family 27 subfamily B member 1)
- DDIT4 (DNA damage inducible transcript 4)
- DNAJB5 (DnaJ heat shock protein family (Hsp40) member B5)
- DUSP1 (dual specificity phosphatase 1)
- DUSP2 (dual specificity phosphatase 2)
- DUSP4 (dual specificity phosphatase 4)
- EMC9 (ER membrane protein complex subunit 9)
- EMP1 (epithelial membrane protein 1)
- EPOP (elongin BC and polycomb repressive complex 2 associated protein)
- ETS2 (ETS proto-oncogene 2, transcription factor)
- EVI2A (ecotropic viral integration site 2A)
- FCRLB (Fc receptor like B)
- FOSL2 (FOS like 2, AP-1 transcription factor subunit)
- G0S2 (G0/G1 switch 2)
- GBP5 (guanylate binding protein 5)
- GPR132 (G protein-coupled receptor 132)
- GPR68 (G protein-coupled receptor 68)
- GPR84 (G protein-coupled receptor 84)
- HBEGF (heparin binding EGF like growth factor)
- HEY1 (hes related family bHLH transcription factor with YRPW motif 1)
- HILPDA (hypoxia inducible lipid droplet associated)
- HK2 (hexokinase 2)
- ICAM1 (intercellular adhesion molecule 1)
- IER3 (immediate early response 3)
- IL10 (interleukin 10)
- IL1B (interleukin 1 beta)
- IL23A (interleukin 23 subunit alpha)
- IL2RG (interleukin 2 receptor subunit gamma)
- INSIG1 (insulin induced gene 1)
- ITPRIP (inositol 1,4,5-trisphosphate receptor interacting protein)
- JMJD6 (jumonji domain containing 6, arginine demethylase and lysine hydroxylase)
- KAZALD1 (Kazal type serine peptidase inhibitor domain 1)
- KCTD11 (potassium channel tetramerization domain containing 11)
- LAT (linker for activation of T cells)
- LTC4S (leukotriene C4 synthase)
- MAGIX (MAGI family member, X-linked)
- MAP2K3 (mitogen-activated protein kinase kinase 3)
- MAP3K8 (mitogen-activated protein kinase kinase kinase 8)
- MARCKS (myristoylated alanine rich protein kinase C substrate)
- MARCKSL1 (MARCKS like 1)
- MESP1 (mesoderm posterior bHLH transcription factor 1)
- MMP14 (matrix metallopeptidase 14)
- MMP19 (matrix metallopeptidase 19)
- MOB3A (MOB kinase activator 3A)
- MSC (musculin)
- MT1F (metallothionein 1F)
- MT1G (metallothionein 1G)
- MT1M (metallothionein 1M)
- MT1X (metallothionein 1X)
- MT2A (metallothionein 2A)
- MTF1 (metal regulatory transcription factor 1)
- MYCL (MYCL proto-oncogene, bHLH transcription factor)
- NFKB2 (nuclear factor kappa B subunit 2)
- NFKBIA (NFKB inhibitor alpha)
- NFKBID (NFKB inhibitor delta)
- NR4A2 (nuclear receptor subfamily 4 group A member 2)
- NRL (neural retina leucine zipper)
- NUDT8 (nudix hydrolase 8)
- ORMDL2 (ORMDL sphingolipid biosynthesis regulator 2)
- OSM (oncostatin M)
- OTUD1 (OTU deubiquitinase 1)
- PAQR4 (progestin and adipoQ receptor family member 4)
- PHLDA1 (pleckstrin homology like domain family A member 1)
- PILRA (paired immunoglobin like type 2 receptor alpha)
- PLP2 (proteolipid protein 2)
- PNP (purine nucleoside phosphorylase)
- PNRC1 (proline rich nuclear receptor coactivator 1)
- PPIF (peptidylprolyl isomerase F)
- PPP1R15A (protein phosphatase 1 regulatory subunit 15A)
- PPP1R3G (protein phosphatase 1 regulatory subunit 3G)
- PRDM1 (PR/SET domain 1)
- PTGS2 (prostaglandin-endoperoxide synthase 2)
- RAC2 (Rac family small GTPase 2)
- RHBDF2 (rhomboid 5 homolog 2)
- ROM1 (retinal outer segment membrane protein 1)
- SASH3 (SAM and SH3 domain containing 3)
- SCARF1 (scavenger receptor class F member 1)
- SERPINB9 (serpin family B member 9)
- SLAMF7 (SLAM family member 7)
- SLC11A1 (solute carrier family 11 member 1)
- SLC2A3 (solute carrier family 2 member 3)
- SLC43A3 (solute carrier family 43 member 3)
- SLC6A6 (solute carrier family 6 member 6)
- SMIM3 (small integral membrane protein 3)
- SOCS3 (suppressor of cytokine signaling 3)
- SPHK1 (sphingosine kinase 1)
- SRGN (serglycin)
- STK17B (serine/threonine kinase 17b)
- SUSD6 (sushi domain containing 6)
- TIPARP (TCDD inducible poly(ADP-ribose) polymerase)
- TNF (tumor necrosis factor)
- TNFAIP3 (TNF alpha induced protein 3)
- TNFRSF1B (TNF receptor superfamily member 1B)
- TNFSF14 (TNF superfamily member 14)
- TNFSF9 (TNF superfamily member 9)
- TNIP1 (TNFAIP3 interacting protein 1)
- TOB1 (transducer of ERBB2, 1)
- TRAF1 (TNF receptor associated factor 1)
- TRIP10 (thyroid hormone receptor interactor 10)
- UCN2 (urocortin 2)
- VEGFA (vascular endothelial growth factor A)
- VMO1 (vitelline membrane outer layer 1 homolog)
- WTAP (WT1 associated protein)
- ZC3H12A (zinc finger CCCH-type containing 12A)
- ZMYND10 (zinc finger MYND-type containing 10)

Study: PMID:30642670
